Organism: Homo sapiens
Source: Enrichr library Rummagene signatures
Set type: gene sets mined from supplementary tables of open-access papers
Resource: https://rummagene.com/

Labelled up (308):
A2M, ABCA12, ABCA13, ABCB1, ABCD2, ACSL5, ADAMTS16, ADGRE1, ADGRG6, ADRB2, AKAP6, ALOX5AP, ALOXE3, AMIGO2, AOAH, AP1M2, APBA2, ARHGAP15, ARHGAP30, ARHGAP45, ARL14, ASPNAT, ATP1A3, ATP6V0A4, ATP6V0D2,
ATRNL1, B4GALNT3, BAIAP3, BEAN1, BGLAP, C1QL1, CALHM3, CALN1, CASZ1, CATSPER1, CCNJL, CD160, CD22, CD70, CDH12, CDH18, CDH8, CEACAM1, CEACAM5, CEACAM6, CEACAM7, CFAP97D1, CGB1, CGB2, CGB3,
CGB5, CGB7, CGB8, CHD7, CHMP4C, CHRM2, CLEC12B, CLIC3, CLMN, COX7B2, CPA3, CPA4, CSMD3, CST7, CTSW, CXXC4, CYP3A43, CYP3A5, CYP4F11, CYP4F12, CYP4F2, CYP4F3, CYRIA, DCAF8L1, DCAF8L2,
DEFB103A, DEFB103B, DENND1C, DMRT1, DMRTA1, DNAH11, DNAJC22, DSCAM, DYSF, E2F7, EDA, EDN2, EGLN3, ENPEP, EPHA2, EVI2B, F13A1, F2RL2, FAM169A, FAM78B, FAT3, FCRL6, FGD2, FGD3, FOXA2,
FSTL5, GABRA3, GALNT13, GATA3, GDPD2, GFI1, GGT1, GGT2P, GGT3P, GGTLC1, GGTLC2, GGTLC3, GIMAP5, GJB3, GKAP1, GMFG, GNG4, GPR87, GPRIN3, GRIN2C, GRIP1, HCRTR2, HES2, HKDC1, HRH2,
HTR1D, HTR2C, IFNLR1, IGDCC4, IGSF3, IL18, IL1RAPL1, IL27RA, IL33R, IL7R, ILDR2, INPP5D, IQGAP2, ITGA3, ITGAX, ITPKA, KCTD14, KLF17, KLHDC7A, KLHL4, KRT75, KRT81, LAPTM5, LEF1, LETM2,
LHB, LHX6, LHX8, LMNTD2, LRATD2, LRCOL1, LRRN1, LTK, MAGEA1, MAGEA10, MAGEA11, MAGEA12, MAGEA2, MAGEA2B, MAGEA3, MAGEA4, MAGEA6, MAGEA8, MAGEA9, MAGEA9B, MAGEB1, MAGEB2, MAGEB4, MAGEC2, MAL2,
MAP3K21, MAP3K9, MARCHF1, MCTP1, MITF, MKRN3, MMP13, MUC15, MYO18B, MYO5B, NAP1L2, NCAM1, NCF2, NECTIN4, NEDD4L, NLRP12, NMU, NPFFR2, NRGN, ODAPH, OR10H1, OR10H2, OR10H5, P2RY1, PADI3,
PCDH1, PCED1B, PDE10A, PDGFA, PIK3CG, PLCXD3, PLEKHA7, PLEKHG1, PLEKHG3, PLLP, POU3F2, PPP1R13B, PPP4R3C, PRR35, PRTG, PSG1, PSG3, PSG4, PSG6, PSG7, PSG8, PSG9, PSTPIP2, PTPRC, PTPRJ,
PTPRR, PWWP3B, RAB11FIP1, RAB39B, RARB, RASGRF1, RBM20, RBMY1A1, RBMY1B, RBMY1C, RBMY1D, RBMY1E, RBMY1F, RBMY1J, REN, RGL3, RNASE1, RP1L1, RTL3, RYR2, S100A2, S1PR4, SCG5, SCN4B, SDR42E1,
SFMBT2, SH2D1B, SHISA9, SIPA1L2, SLC16A12, SLC22A15, SLC26A4, SLC30A3, SLC37A2, SLC44A5, SLC52A3, SLCO1B1, SLCO1B3, SLCO1B7, SP140, SP140L, SPN, SPP1, SPTB, SSUH2, SSX1, SSX2, SSX2B, SSX3, SSX4,
SSX4B, SSX5, SSX6P, SSX7, SSX8P, SSX9P, ST8SIA6, STK31, SUSD4, SYT13, SYT9, TACR3, TENM1, TENM2, TESPA1, TEX48, TGFA, TGFB2, TGIF2LX, TGIF2LY, THRB, TM4SF19, TMEM154, TMPRSS11D, TNFRSF9,
TP63, TRIM36, USP43, VANGL2, VGLL2, WDR72, ZNF711, ZPLD1

Set: PMC7591516-41467 2020 18955 MOESM6 ESM.xlsx-DEGs up-ENSEMBLE ID
Study: PMC7591516
